Organism: Escherichia coli K-12
Source: Gene Ontology annotations
Aspect: molecular function
Evidence codes: IBA biological aspect of ancestor; IDA direct assay; IEA electronic annotation

Genes annotated directly (1):
- dapA: enables, IDA PMID:1463470; IDA PMID:4910051; IDA PMID:8993314; IEA; 1 more

GO term: 4-hydroxy-tetrahydrodipicolinate synthase activity
Catalysis of the reaction: L-aspartate 4-semialdehyde + pyruvate = (2S,4S)-4-hydroxy-2,3,4,5-tetrahydrodipicolinate + H2O + H+.
Identifier: GO:0008840
Synonyms: dihydrodipicolinate synthase activity
Parent terms: is a amine-lyase activity
